AMP metabolic process
Bos taurus, Gene Ontology annotations

The chemical reactions and pathways involving AMP, adenosine monophosphate.

Identifier: GO:0046033
Synonyms: AMP metabolism
Parent terms: is a purine ribonucleotide metabolic process; is a purine ribonucleoside monophosphate metabolic process
Child terms with annotated genes: AMP biosynthetic process (11); AMP catabolic process (5)
Aspect: biological process
Evidence codes: IBA biological aspect of ancestor; IEA electronic annotation

Genes annotated directly (2):
- AK3 (adenylate kinase 3): involved in, IBA; IEA
- AK4 (adenylate kinase 4): involved in, IBA; IEA

Genes annotated directly: involved in, IEA (4):
AMPD2 AK1 AK2 AMPD3

Further genes annotated to more specific terms (14):
PPAT, NUDT2, ADSL, ADA, ATIC, NT5E, NT5C1A, URAD, ADSS2, GART, ADSS1, ADK, PFAS, APRT
